Gene set: bleeding complications
Species: Homo sapiens
Database: Harmonizome dataset GAD Gene-Disease Associations
Description: disease cluster belonging to disease group metabolic (Genetic Association Database)
Set type: disease
Association: gene-disease associations curated from genetic association studies
Measurement: genetic association by data aggregation from genome-wide association and other genetic association studies

Genes (8):
- ACE (angiotensin I converting enzyme)
- CYP2C9 (cytochrome P450 family 2 subfamily C member 9)
- F2 (coagulation factor II, thrombin)
- F3 (coagulation factor III, tissue factor)
- GP1BA (glycoprotein Ib platelet subunit alpha)
- ITGA2 (integrin subunit alpha 2)
- TFPI (tissue factor pathway inhibitor)
- VKORC1 (vitamin K epoxide reductase complex subunit 1)
